# basal ectoplasmic specialization

Organism: Rattus norvegicus
Source: Gene Ontology annotations
Aspect: cellular component
Evidence codes: IDA direct assay; ISO sequence orthology

Testis-specific junction between mature Sertoli cells involved in establishing the blood-testis barrier of the Sertoli cell.

Genes annotated directly (3):
- Actr3 (actin related protein 3): located in, IDA PMID:23546604
- Gsn (gelsolin): located in, IDA PMID:11861757
- Kiaa1210 (KIAA1210 homolog): located in, ISO

Identifier: GO:0061832
Synonyms: basal ES
Parent terms: is a cell-cell junction
